Organism: Homo sapiens
Source: Enrichr library PhenGenI Association 2021
Set type: genes mapped to variants associated with a trait
Resource: https://www.ncbi.nlm.nih.gov/gap/phegeni

Genes (145):
ACOT13, ADAMTS2, ADCY1, APCDD1L, ARMC2, ARMC2-AS1, ASCL2, ATP6V1H, BMERB1, C1QTNF3, CALCR, CCNH, CD36, CDH18, CDHR5, CHN2, CNKSR3, COL25A1, COX7C, CTAGE7P, CTNNA3, DCDC2, DLEU7, DPYD, DYSF,
EDIL3, EEF1A1P14, EIF4BP4, ELK1P1, ELL2P1, EPB41L4A, ERBB4, EXT1, FADS2, FAM241B, FBXL18, FGFR3P2, FHIT, FOXQ1, GLRX3, GLRX3P1, GPAM, GTF3AP6, HAPSTR1, HELQ, HPSE, HSP90AB2P, HUS1B, IBTKP1, IL1R1,
IRF7, IRX2-DT, KCNB2, KCND2, KCNIP4, KCNT2, KIF14, KIRREL1, KRT18P8, LDLRAD3, LHFPL3, LIN7A, LINC00317, LINC00457, LINC01019, LINC01164, LINC02873, LMNTD2, LOC145845, LOC401478, LRATD1, LSP1P1, LYZL4, MAPK6P1, MAPRE1P1,
MARCHF1, MCTP2, MIR4686, MN1, MPHOSPH10, MPZL1, NBAS, NBPF22P, NCAM1, NCAM2, NELL1, NRP1, OR7E160P, PABPC3, PAIP2B, PLCG2, PPARD, PPIAP32, PPP4R1, PPP6R1, PSORS1C3, RAI14, RASSF8, RASSF8-AS1, RBMS3,
RNA5SP156, RNY5P3, ROBO2, RPL13AP14, RPL15P22, RPL28P1, RPL34P26, RPL37AP3, RPL5P26, RPL7AP27, RPS6P15, RUFY1, SCARA3, SCN11A, SESN3, SEZ6L, SHISA9, SIGLEC28P, SIGLEC29P, SLC35F3, SMAD2, SMNP, SOX5, SPATA17, SYT4,
TCERG1L, TDP2, THSD7B, TMEM161B, TMEM258, TPMTP1, TRIML1, TRX-CAT1-6, UBBP1, USP7, VDAC1P12, VN1R10P, WWOX, XDH, ZNF16, ZNF175, ZNF204P, ZNF281, ZNF705D, ZPR1P1

Set: Hypertrophy, Left Ventricular
